Organism: Homo sapiens
Source: miEAA, NPInter mature

microRNAs (9):
- hsa-miR-376b-3p
- hsa-miR-376a-3p
- hsa-miR-5590-3p
- hsa-miR-493-5p
- hsa-miR-1298-5p
- hsa-miR-370-3p
- hsa-miR-142-3p
- hsa-miR-340-5p
- hsa-miR-154-3p

microRNA set: NONHSAG044598
